embryonic/larval anus
Drosophila melanogaster, FlyBase phenotype annotations (phenotypic class, or the anatomical structure affected)

Posterior opening of the embryonic/larval hindgut.

Identifier: FBbt:00001893
Synonyms: larval anus
Parent terms: is a anus; part of embryonic/larval rectum
Child terms with annotated genes: embryonic/larval anal pad (5); anal slit (2)

Genes whose perturbation gives this phenotype (2):
- tll (tailless): tll<1> (embryonic stage)
- tor (torso): tor<1> (embryonic stage)

Further genes annotated to more specific terms (6):
amd, babo, daw, NFAT, sim, Smox
